Organism: Mus musculus
Source: RegNetwork

Targets (1084):
Bcl2, Rassf5, Dedd, Dop1b, Med26, Ttpal, Vstm2a, Slc36a1, Wdtc1, Umod, Polr3f, Akt3, Pcdha12, Pcdha3, Armcx2, Btla, Jarid2, Septin11, Tmem255a, N4bp1, Wap, Furin, Ubr3, Abtb2, Kmt2c,
Tut7, Stox2, Eif3a, E2f3, Crtc3, Calcr, Arhgap12, Cdx2, Slco5a1, Yipf6, Srrm4, Dvl2, Chek1, Cd2ap, Scn4b, Stxbp1, Has2, Dctn5, AW551984, Ank2, Eln, Cdh17, Pcbp4, Chtop, Dok5,
Wnk3, Hs3st3b1, Prdm4, Zfp449, Aqp11, Slc10a7, Tpm2, Pim1, Snx27, Pde3b, Pla2g15, Ezh1, Btaf1, Crem, Fam219b, Erc2, Sh3bgrl2, Zrsr2, Usp7, Rab4b, Ptprr, Ccnjl, Mms22l, Rasgef1b, Scoc,
Xiap, Olfm3, Cbx5, Kif5b, Hgf, Fchsd1, Ttc14, Smim45, Slc13a3, Slc4a8, Clasrp, Neto2, Syde2, Rbfox2, Mgp, Hoxa3, Xpo7, Shcbp1, G2e3, Csrnp2, Reln, Ippk, Inpp1, Patj, Dcbld2,
Ifnk, Myb, Rgr, Unc119b, Dcaf7, Sorcs2, Amotl2, Actr2, Whr1, Satb2, Speg, Tmem183a, Mapk1ip1l, Ythdc1, Fxyd4, AI316807, Cpeb3, Ptpn4, Pcdh9, Pikfyve, Tmem135, Gpc6, Sox6, Sema6d, Ppp2r1b,
Ptprj, Rspo3, Ptprd, Gnal, Slc25a22, Chst8, Lcorl, Unc80, Zfhx3, Tacstd2, Arpp21, Gsk3b, Il10ra, Adgrb1, Nat8l, Usp42, Cldn25, Vps37c, Pitpna, Ncs1, Dcun1d4, Rtl3, Zmym2, Rnft1, Zer1,
Col12a1, Pwwp2b, Hipk1, Plxna2, Tfap2d, Grm7, Slc39a10, Fchsd2, Atxn2, Odz2, Hira, Shoc2, Atmin, Kif1b, Fndc8, Sec14l1, Trpc3, Uhmk1, Stradb, Rgp1, Pcdha11, Insr, 5031410I06Rik, Rfx5, Dcp1a,
Bmx, Tmcc1, Mphosph9, Sidt2, Ca14, Phf19, Wee1, Runx1t1, Fnta, Ago4, Pcdha5, Dll4, Usp12, Kalrn, Zfp697, Reck, Pcdha1, Zfp148, Sipa1l2, Btrc, Ret, Fbxo21, Itpr1, Afg3l2, Hsd17b7,
Naa15, Gna12, Nxt1, Taf5, Pdap1, Dlst, Dnajc25, Zcchc3, Plekhh1, Otub1, Tex14, Axin2, Mrps6, Parvb, Lipe, Onecut2, Cdc37l1, Fosl2, Ccnd2, Sptbn2, Ppp1r11, Bace1, Zfp592, Hmga1b, Tll1,
Kif17, Mov10, AI837181, Mgat4a, Tmem154, Vegfa, Slc25a37, Tmem14a, Dlk1, Tab3, Slc41a2, Gskip, Lamc1, Fam135a, Sgk1, Eif4e, Bicd2, Kif5a, Krt14, Arid4b, Ppp2r5c, Tcta, Cobll1, Wbp11, Synrg,
Pmch, Psme3, Ghr, Samd10, Galnt5, Atg14, Qki, Faim, Sinhcaf, Ky, Plxnc1, Tgif2, Pcdhac1, Prkg1, Etnk1, Phlpp2, Bri3, Rbm6, Kcnmb4, Atxn1l, Cdh11, Scg3, Cntnap1, Myo1c, Cbx6,
Map3k4, Ube4b, Capns1, Klhl18, Agbl5, Slc24a3, Smad5, Tnrc6b, Crebrf, Pcbp2, Acox1, Sox5, Mapre1, Dach1, Vat1, Akap7, Smarcd2, Slc30a3, Tfap4, Atn1, Vwc2l, Avl9, Fam171a2, Cnot1, Vamp8,
Syt4, Mtmr3, Pbx3, Dyrk1a, Edc4, Trip10, Fryl, Kcnc1, Mlf2, Stxbp3a, Pak5, Trank1, Cul2, Chd6, Ak4, Mknk1, Syne1, Ppm1d, Nos1, Rock2, Ddx3x, B4galt1, Top2a, Pam, Atxn7l3b,
App, Gpatch8, Pacc1, AU022751, Cldn12, Nfatc3, Ubap1, Sall1, Gatad2a, Zmat3, Ccdc181, Pthlh, Cyp26b1, Bcl11a, Lrig1, Phf21a, Cpd, Dlc1, Ankfy1, Shroom1, Acsl1, Ube2ql1, Cluh, Mnt, Get3,
Casr, Wsb1, Scg5, Dsel, Pou6f1, Crtac1, Ubxn10, Ell, Pafah1b2, Zkscan1, Ihh, Scn8a, Tada1, Tmc1, Fbxw7, Phkb, Tmem131, Nebl, Tet3, Map3k3, Prrc2c, Nudt4, Sumo3, Rlim, Sema3a,
Mlycd, Bptf, Pdk4, Erlin2, Lrrc58, Zbtb34, Ccdc6, Inpp5j, Epb41l4b, Gcsam, Foxp2, Esrra, Pappa, Atp6v1b2, Snx16, Fam133b, Ddx1, Ip6k1, Pip4p1, Gpn1, Rapgef2, Cd40, Nxph1, Zfhx4, Cdk5r1,
Aff4, Slc20a2, Oas1g, Slitrk6, Kif1c, Tuba4a, Ywhaq, Nfyb, Cyb561a3, Ankib1, Spag7, Ypel3, Rsrc2, Erp29, Wnt7a, Bmpr1b, Zfp300, Macf1, Chd5, Csf1, Mob3b, Extl3, Chordc1, Sall3, Zfp367,
Atp6v1a, Hmga1, Ccnd1, Calm1, Luzp1, Ogt, Gcc2, Stk31, Hdc, Elmo2, Il25, Tmem121b, Chac1, Zfp362, Srsf2, Crisp2, Tcaim, Plpp1, Ankrd13b, Zbtb18, Vma21, Kif21a, Rnf144b, Tpt1, Map7,
Sesn1, Phactr2, Pcsk5, Adamts18, Smurf1, Dctn2, Osbpl7, Zfp827, C1ql3, Anks1, Itgb4, Phf13, En2, Arhgap35, Nfkb1, Capza2, Ppfia3, Otud4, Baz2a, Bckdk, Ddx49, Pom121, Clock, Zfp46, Dixdc1,
Grm3, Lman2l, Cd28, Slc2a3, Sptlc1, Hs3st2, Necab3, Rnf138, Mtch2, Chga, Six6, Tbx22, Pdzd8, Med13, Dmtf1, Gga2, Eya1, Tsc22d3, Ube2v1, Garem1, Cabcoco1, Kctd1, Nufip2, Ranbp3, Dolpp1,
Rfx2, Slc4a7, Islr, Lamc2, Scd1, Gda, Apln, Nlgn1, Vamp1, Sil1, Mmd, Pdlim5, Amotl1, Caprin1, Spty2d1, Atp7a, Nf2, Elmod1, Wnt8a, Nav1, Nrn1, Ppif, Usp19, Enah, Tnfaip1,
Dync1i1, Plrg1, Skor1, Odz3, Ppp1r12c, Tada2a, Pcdha9, Ppp3cb, Tasp1, Sel1l3, Tlk1, Icmt, Rsbn1, Zbtb43, Otx1, Tgfbr3, Cnksr2, Speer4d, Arhgef9, Mtfr1l, Aars1, Klc4, Zfp275, Ocrl, Plch2,
Pnma3, Capn6, Sos2, Ski, Taf15, Nrbp1, Arf3, Ubn2, Syde1, Zfp532, Phip, Tbx21, Fam110b, Cc2d1b, Gigyf1, Atg9a, Bloc1s6, Dennd1b, Ralgapb, Gse1, Setd3, Gna13, Rarb, Nup50, Rasl12,
Herc3, Fbxo33, Cbx4, Mink1, Pex5, Kmt2a, Gnai3, Lpp, Tmed8, Npr2, Xpr1, Cacna2d1, Lnpep, Irf2bpl, Git1, Trim2, Styx, Cfap45, Nsg1, Hmga2, Pnpla6, Pcdh15, Ciapin1, Arl3, Rtf1,
Retreg2, Serbp1, Hectd4, Map4, Il7r, Slc6a11, Cd164, Adamtsl3, Crkl, Pcdh17, Cdca4, Tshr, Camkv, Gpr137, Sypl1, Ash1l, Kcnj2, Hnrnpa1, Cdk12, Nup188, Dcaf5, Rassf2, Adgrl2, Pth, Spaca1,
Bcr, Txlng, Klc2, Rab9b, Ric8a, Stx1a, Asph, Ubl3, Zfp652, Atp1b4, Syndig1, Prkar2a, Adgrl1, Pi4kb, Lrrfip2, Arcn1, Cnot2, Vapb, Acvr2a, Slc12a2, Lrp2, Zfp622, Hapstr1, Tmem184b, Tmem87a,
Rab40b, Fam91a1, BC018242, Abcg4, Dclk1, Rictor, G0s2, Trim35, Slc12a1, Pkdcc, Trabd2b, Spry4, Ubfd1, Ccnj, Zbtb8a, Rnf111, Card10, Abcc5, Ahcyl2, Dnaja2, Gpr63, Angel1, Stxbp5, Kcnc4, Peli3,
Ktn1, Tmem245, Pld3, Hat1, Shank3, Atp2b1, Raf1, Supt16, Zfp326, Peli2, Hus1, Dhdds, Bcl7a, Tuba1a, Pdik1l, Dmc1, Mtmr4, Pappa2, Sh3gl2, Smad3, Lmod1, Rubcnl, Pcdhac2, Kcnq5, Wwp1,
Med1, Braf, Zcchc2, Srpra, Dtna, Acsl4, Eif2b5, Six4, Pcnx1, Cops2, Esrrg, Lats2, Cdc25a, Eif4h, Amer1, Sec24a, Plaur, Plpp3, Stim1, Agps, Csde1, Akap9, Ppp1r16b, B4galt7, Col24a1,
Spsb4, Atp2b2, Fam78b, Ctdspl, Ddx19b, Nup210, Rnf24, Bin1, Rad23b, Sprr2a1, Zfx, Dmtn, Bcl2l2, Slc4a4, Colq, Zkscan2, Smad7, Tbl1xr1, Mras, Sobp, Pcdha7, Son, Elac1, Abhd13, Ppm1e,
Kcna1, Abl2, Baiap2, Etfrf1, Kdr, Lin28b, Ube2j1, Ttl, Rybp, Crk, Bdnf, Fosl1, Cops7a, Ehhadh, Mllt6, Eif4b, Cd59a, Tsc22d2, Llgl2, Hells, Zfp654, Gm2192, Lrp6, Crebl2, Wapl,
Vapa, Ppm1a, Kbtbd2, Tram1, Socs6, Cacna1e, Pde4dip, Rad51d, Rftn1, Frmpd1, Spryd3, Fsd1, Omg, Entpd7, Ptchd1, Mad2l1, Depdc1b, Jade2, Frmd4a, Cldn2, Epha1, Mtm1, Pcdha10, Samd8, Usp9x,
Kpna1, Mecp2, Rab11fip2, Pcdha4, Phlda3, Lrig2, Phf20, Cdc27, Nrarp, Otud7b, Rsf1, Aatk, Arl8b, Mpdu1, Cds2, Slc12a6, Sestd1, Itga10, Desi1, Map2k1, Htr4, Pskh1, Synj1, Zswim3, Pip4p2,
Polr2h, C77370, Kcnab1, Serinc1, Dcaf10, Stag1, Higd1a, Rnf43, Tspan5, Entrep2, Ptpn3, Klhl26, Wnt3a, Pik3r1, Rassf8, Tbp, Adrb2, Tmem33, Tacc1, Fbxl20, Plcd4, Il31ra, Lurap1l, Tbpl1, Srsf11,
Nol3, Rreb1, Sgip1, Usp14, Glud1, Pias1, Kcnn4, Fnbp1l, Tln1, Fbxl2, Hycc1, Katnb1, Vps33b, Eda, Rab14, Fermt2, Txnl4a, Kif5c, Arhgap20, Sdf2, Slc35g1, Gorasp2, Calcrl, Rad9a, Emx1,
Tfg, Mob4, Nlrp4f, Trp53inp2, Rap2c, Zbtb10, Dennd2b, Lsm11, Nudt7, Lats1, Gpr174, Cdk17, Mapk9, Ccnt2, Ccnd3, Tspan9, Cebpzos, Seh1l, Dph3, Kcnc2, Krit1, Speer4a1, Kl, Zyx, Arfgap2,
Akap11, Zdhhc7, Rs1, Fkbp5, Sms, Snrk, Cdc42ep2, Ago1, Sik1, Lrrn3, Pafah1b1, Zfp423, Cadm1, Slc6a4, Stmn1, Rasef, Hspa4l, Atf7ip2, Borcs6, Zbtb39, Wasl, Snx11, Ccn4, Lonrf3, Slc8a2,
Carm1, Selenoi, Tle4, Epha7, Wdr47, Slc9a6, Helz, Tspyl2, Smg7, Usp25, Siah1a, Stambpl1, Ccne1, Tarbp2, Cdv3, B3galt1, Ryr3, Ap2a1, Isoc1, Cab39, Sall4, Vtcn1, Irak2, Myadm, Tfap2a,
Fgf7, Adamts5, Rapgef1, Ube2q1, Rnf41, Fubp1, Mfn2, Smad2, Egln2, Nrp2, Fbxo27, Treml1, Mapk8, Mapkap1, Smyd5, Golga1, Lhfpl4, Cpeb2, Nol4l, Hdgf, Traf3, Atxn7l3, Fastk, Mylk, Pdcd4,
Gramd2b, Ppp6c, Lage3, Gpr153, Nectin1, Psmd14, Rab1, Atp13a3, Tmem87b, Ubtd1, Ccnyl1, Spen, Ficd, Cnih2, Zhx1, Txnrd3, Man2a1, Zfp106, Xrn2, E2f7, Arih1, Usp18, Hspg2, Rnf125, Pdia6,
Rbbp6, Dll1, Pde1c, Tex26, Adissp, Arl2, Dyrk1b, Bmpr1a, Lalba, Cask, Camsap2, Fam171a1, Tmem74b, Thoc2, Btg2, Pex13, Lgi1, Litaf, Hnrnpa2b1, Ppp2r1a, Bag4, Rnf10, Lypla2, Suz12, Kbtbd4,
Fgfr1, Armcx6, Bfar, Zc2hc1a, Pisd, Pcdha2, Myt1l, Npas3, Ppig, Zbtb9, Fat3, Bach2, Clspn, Bicd1, Cnn1, Bag5, Ppp6r3, Wdr82, 5430421N21Rik, Kctd8, Arid1b, Ifng, Spats2l, Caskin1, Chd9,
Hoxa10, Eif4g2, Kank1, Ccdc28a, Cops7b, Pnisr, Cdk8, Irf2bp2, Snx33, Ppfia2, Pcdha6, Zbtb44, Phtf2, Pkib, Lyzl4, Capza3, 1700025G04Rik, Etv3, AW549877, Pcdha8, Ssh3, Ywhah, Efnb1, Cacnb4, Ist1,
Alyref, Pid1, Tppp3, Plekha1, Grin1, Tm4sf4, Kdsr, Cacul1, Cep152

Regulator: mmu-miR-15a-5p
